Cell type: Paneth cells, Enteroid
Species: Mus musculus
Database: singleCellBase
Papers: Enteroendocrine Progenitor Cell_Enriched miR-7 Regulates Intestinal Epithelial Proliferation in an Xiap-Dependent Manner
Tissue: Enteroid

Markers, PMID 31756561 (3):
Defa17 Defa3 Lyz1
